# Vitamin A Deficiency

Organism: Homo sapiens
Source: SMPDB, Enrichment Map gene sets

Genes (37):
SDF2L1, DHRS9, PNPLA4, RPE65, CYP3A43, HSP90B1, CYP3A5, PDIA4, UGT1A1, RDH12, LRAT, DNAJB11, ADH1A, PDIA2, ALDH1A2, PPIB, CYP26A1, RDH16, ERP29, CYP3A4, BCO1, DHRS3, PDIA6, RETSAT, RDH8,
AWAT1, RDH11, DHRS4, ALDH1A1, CYP3A7, CYP2A7, HSPA5, CYP2A13, CYP2B6, HYOU1, DGAT1, CYP2A6

Identifier: SMP0000336
